Organism: Homo sapiens
Source: miEAA, miRTarBase mature

microRNAs (62):
hsa-let-7b-5p hsa-miR-1178-5p hsa-miR-1207-5p hsa-miR-125a-3p hsa-miR-1273h-5p hsa-miR-1281 hsa-miR-130b-5p hsa-miR-147a hsa-miR-149-3p hsa-miR-150-5p hsa-miR-186-5p hsa-miR-1910-3p hsa-miR-2116-3p hsa-miR-30b-3p hsa-miR-30c-1-3p hsa-miR-30c-2-3p hsa-miR-31-5p hsa-miR-3128 hsa-miR-3156-3p hsa-miR-3183 hsa-miR-335-5p hsa-miR-3665 hsa-miR-3689a-3p hsa-miR-3689b-3p hsa-miR-3689c
hsa-miR-3714 hsa-miR-3911 hsa-miR-4301 hsa-miR-4425 hsa-miR-4524b-3p hsa-miR-4707-3p hsa-miR-4713-5p hsa-miR-4723-3p hsa-miR-4728-5p hsa-miR-4736 hsa-miR-4749-3p hsa-miR-4763-3p hsa-miR-483-3p hsa-miR-5193 hsa-miR-532-3p hsa-miR-574-5p hsa-miR-644a hsa-miR-6511a-5p hsa-miR-660-3p hsa-miR-6769a-3p hsa-miR-6769b-3p hsa-miR-6779-5p hsa-miR-6780a-5p hsa-miR-6785-5p hsa-miR-6787-3p
hsa-miR-6788-5p hsa-miR-6799-5p hsa-miR-6809-5p hsa-miR-6867-5p hsa-miR-6883-5p hsa-miR-6892-3p hsa-miR-7106-5p hsa-miR-7110-3p hsa-miR-7111-3p hsa-miR-7150 hsa-miR-887-5p hsa-miR-92a-1-5p

microRNA set: DPYSL5
